deNEDDylase activity
Macaca mulatta, Gene Ontology annotations

An isopeptidase activity that cleaves NEDD8 from a target protein to which it is conjugated.

Identifier: GO:0019784
Synonyms: NEDD8-specific protease activity
Parent terms: is a ubiquitin-like protein peptidase activity
Child terms with annotated genes: cysteine-type deNEDDylase activity (1)
Aspect: molecular function
Evidence codes: IBA biological aspect of ancestor; IEA electronic annotation

Genes annotated directly (3):
- COPS5 (COP9 signalosome subunit 5): enables, IBA
- SENP8 (SUMO peptidase family member, NEDD8 specific): enables, IBA
- USP21 (ubiquitin specific peptidase 21): enables, IEA

Further genes annotated to more specific terms (1):
UCHL3
